Gene list: Leuprolide
Species: Homo sapiens
Database: Harmonizome dataset CTD Gene-Chemical Interactions
Description: An oligopeptide comprising pyroglutamyl, histidyl, tryptophyl, seryl, tyrosyl, D-leucyl, leucyl, arginyl, and N-ethylprolinamide residues joined in sequence. It is a synthetic nonapeptide analogue of gonadotropin-releasing hormone, and is used as a subcutaneous hydrogel implant (particularly as the acetate salt) for the treatment of prostate cancer and for the suppression of gonadal sex hormone production in children with central precocious puberty. (Chemical Entities of Biological Interest Ontology, CHEBI_6427)
Link: http://ctdbase.org/detail.go?type=chem&acc=D016729
Set type: chemical
Association: gene-chemical associations by manual literature curation
Measurement: association by literature curation

Genes (13):
AKT1, BAX, CASP3, CASP9, CLDN4, CLDN8, CYCS, IGF1, IGF1R, ITGA5, ITGB3, LHB, SLC22A2
